# transcription factor TFIIK complex

Organism: Dictyostelium discoideum
Source: Gene Ontology annotations
Aspect: cellular component
Evidence codes: IBA biological aspect of ancestor; IEA electronic annotation

A transcription factor complex that forms part of the holo TFIIH complex. In Saccharomyces/human, TFIIK contains Ccl1p/Cyclin H, Tfb3p/MAT1 and Kin28p/CDK7.

Genes annotated directly (2):
- cdk7 (CDK family protein kinase): part of, IEA; IBA
- cycH (hypothetical protein): part of, IBA

Identifier: GO:0070985
Synonyms: TFIIK complex
Parent terms: is a RNA polymerase II transcription regulator complex; part of transcription factor TFIIH holo complex
